Organism: Mus musculus
Source: RegNetwork

Targets (3):
Plod2 Plod3 Plod1

Regulator: Wbp7 (lysine (K)-specific methyltransferase 2B)
